# neurodevelopmental disorder with microcephaly, seizures, and cortical atrophy

Organism: Saccharomyces cerevisiae S288C
Source: Alliance of Genome Resources disease annotations
Evidence codes: IEA electronic annotation

An autosomal recessive intellectual developmental disorder characterized by severe global developmental delay with poor motor and intellectual function apparent soon after birth; postnatal progressive microcephaly; and early-onset, frequent, and often intractable seizures that has material basis in homozygous or compound heterozygous mutation in the VARS1 gene on chromosome 6p21.

Associated genes (1):
- VAS1 (valine--tRNA ligase): implicated via orthology, IEA based on VARS1 (Hsa)

Identifier: DOID:0070755
Synonyms: NDMSCA; VARS1-related condition
Parent terms: is a autosomal recessive intellectual developmental disorder
